Organism: Homo sapiens
Source: DisGeNET, all sources
Class: Disease or Syndrome

Score 0.3 or more (5):
TGFBR2 TGFBR1 COL1A1 SMAD3 AGT

Score 0.1 to 0.3 (4):
- COL3A1 (collagen type III alpha 1 chain)
- COL5A1 (collagen type V alpha 1 chain)
- COL5A2 (collagen type V alpha 2 chain)
- PLOD1 (procollagen-lysine,2-oxoglutarate 5-dioxygenase 1)

Score below 0.1, mostly text-mined (24):
- PHACTR1 (phosphatase and actin regulator 1)
- FBN1 (fibrillin 1)
- MTHFR (methylenetetrahydrofolate reductase)
- APOE (apolipoprotein E)
- MMP9 (matrix metallopeptidase 9)
- ACTA2 (actin alpha 2, smooth muscle)
- ARSA (arylsulfatase A)
- CBS (cystathionine beta-synthase)
- CD40LG (CD40 ligand)
- CDKN2B (cyclin dependent kinase inhibitor 2B)
- ELN (elastin)
- ICAM1 (intercellular adhesion molecule 1)
- IL1B (interleukin 1 beta)
- LOXL1 (lysyl oxidase like 1)
- MMP2 (matrix metallopeptidase 2)
- NOS3 (nitric oxide synthase 3)
- OCA2 (OCA2 melanosomal transmembrane protein)
- REN (renin)
- SLC2A1 (solute carrier family 2 member 1)
- PEA15 (proliferation and apoptosis adaptor protein 15)
- VSIR (V-set immunoregulatory receptor)
- SPATC1L (spermatogenesis and centriole associated 1 like)
- RNASE13 (ribonuclease A family member 13 (inactive))
- ERVW-4 (endogenous retrovirus group W member 4)

Disease: Aneurysm, Dissecting
UMLS: C0002949
